Disease: fragile X-associated tremor/ataxia syndrome
Species: Danio rerio
Database: Alliance of Genome Resources disease annotations
Description: A X-linked hereditary ataxia that is characterized by adult-onset progressive intention tremor and gait ataxia, has material basis in expanded trinucleotide repeat of the FMR1 gene that results in a toxic gain of function of FMR1 RNA.
Identifier: DOID:0050879
Synonyms: Fragile X Tremor Ataxia Syndrome; FXTAS; FXTAS syndrome
Parent terms: is a X-linked hereditary ataxia; is a fragile X syndrome; is a Tremor
Evidence codes: IEA electronic annotation

Associated genes (1):
- fmr1 (fragile X messenger ribonucleoprotein 1): implicated via orthology, IEA based on FMR1 (Hsa), Fmr1 (Mmu)
